blood protein disease
Caenorhabditis elegans, Alliance of Genome Resources disease annotations

Hematologic diseases caused by structural or functional defects of BLOOD PROTEINS.

Identifier: DOID:620
Synonyms: blood protein disorder; blood protein disorders
Parent terms: is a hematopoietic system disease
Child terms with annotated genes: sickle cell disease (60); dysgammaglobulinemia (4); protein S deficiency (3); agammaglobulinemia (17); antithrombin III deficiency (2); protein C deficiency (1); Paraproteinemias (126); Hypergammaglobulinemia (3)
Evidence codes: IEA electronic annotation

Associated genes (5):
- clec-86 (C-type lectin domain-containing protein): marker via orthology, IEA based on REG1A (Hsa)
- rsks-1 (Ribosomal protein S6 kinase beta): implicated via orthology, IEA based on Rps6kb1 (Rno)
- R04A9.7 (Non-specific serine/threonine protein kinase): implicated via orthology, IEA based on Rps6kb1 (Rno)
- F25D1.3 (Interleukin-17): implicated via orthology, IEA based on IL17F (Hsa)
- Y38H6C.8 (C-type lectin domain-containing protein): marker via orthology, IEA based on REG1A (Hsa)

Further genes annotated to more specific terms (165):
aap-1, abts-4, acn-1, adah-1, bcl-11, C28G1.6, C45B11.6, cat-4, cdap-2, cec-1, chil-11, chil-13, chil-15, chil-17, chil-18, chil-2, chil-23, chil-24, chil-8, cht-1, cku-80, cyd-1, cyp-14A2, cyp-14A3, cyp-14A5,
cyp-23A1, cyp-33A1, cyp-33B1, cyp-33C1, cyp-33C11, cyp-33C12, cyp-33C2, cyp-33C3, cyp-33C4, cyp-33C5, cyp-33C6, cyp-33C7, cyp-33C8, cyp-33C9, cyp-33D1, cyp-33D3, cyp-33E1, cyp-33E2, cyp-34A1, cyp-34A10, cyp-34A2, cyp-34A5, cyp-34A6, cyp-34A7, cyp-34A8,
cyp-34A9, cyp-35A1, cyp-35A2, cyp-35A3, cyp-35A4, cyp-35A5, cyp-35B1, cyp-35B2, cyp-35B3, cyp-35C1, cyp-35D1, cyp-36A1, dach-1, dis-3, ensh-1, ercc-1, exos-2, F11E6.8, F15E6.6, F35A5.1, F43C11.8, F46H5.4, F56A4.3, F56A4.4, gad-3,
glb-14, glb-34, glp-1, gpx-3, gpx-4, gpx-5, gst-1, gst-10, gst-23, gst-25, gst-41, hlh-2, hxk-2, hxk-3, ifbp-1, let-60, lev-9, lig-4, lin-12, maf-1, mec-6, metr-1, mlt-11, mthf-1, mtrr-1,
mvk-1, nhl-2, nono-1, npp-9, ost-1, pgp-1, pgp-12, pgp-14, pgp-2, pgp-3, pgp-4, pgp-5, pgp-6, pgp-7, pgp-8, pgp-9, poml-2, poml-3, poml-4, rcs-1, sax-3, scav-1, scav-2, scav-3, scav-4,
scav-5, scav-6, sec-61.A, sel-1, sel-2, sli-1, sod-2, sod-3, spc-1, srp-2, srp-7, srp-8, sta-1, T14G8.3, T24H7.2, tag-290, tpa-1, trt-1, tsp-6, tsp-9, tyms-1, ung-1, W01A11.1, wht-1, wht-2,
wht-4, wht-5, wht-6, wht-8, xdh-1, xpd-1, Y45G12C.3, Y55F3BR.2, zipt-7.1, zipt-7.2, ZK1240.1, ZK1240.2, ZK1240.3, ZK1240.9, ztf-16
